# Schwann cell - Large Intestine

Organism: Homo sapiens
Source: Enrichr library HuBMAP ASCTplusB augmented 2022
Set type: marker genes of a cell type
Resource: https://hubmapconsortium.github.io/ccf-asct-reporter/

Genes (106):
BID, BST2, CD274, NCAM1, RP11-270B14.1, RP11-270C12.3, RP11-270F18.2, RP11-270L13.1, RP11-270M14.1, RP11-271C24.3, RP11-271K11.1, RP11-271K11.5, RP11-271K11.6, RP11-272G22.1, RP11-272G22.2, RP11-272G22.3, RP11-272J7.6, RP11-272L13.2, RP11-272L13.4, RP11-272M24.2, RP11-272P10.3, RP11-273P3.1, RP11-274B18.3, RP11-274B21.1, RP11-274B21.12,
RP11-274B21.13, RP11-274B21.2, RP11-274B21.3, RP11-274B21.4, RP11-274B21.5, RP11-274E6.1, RP11-274E7.1, RP11-274E7.2, RP11-274J15.2, RP11-281B1.2, RP11-281H11.2, RP11-281J9.1, RP11-281O15.2, RP11-281O15.5, RP11-281O15.7, RP11-281P11.1, RP11-282M16.1, RP11-282M24.1, RP11-283C24.2, RP11-284B18.3, RP11-284H12.1, RP11-284L19.1, RP11-285A15.1, RP11-285M22.2, RP11-286B5.1,
RP11-286H14.1, RP11-286H14.2, RP11-286H14.4, RP11-286N22.8, RP11-287D1.3, RP11-287F9.1, RP11-287J9.1, RP11-288C17.1, RP11-288C17.3, RP11-288D15.1, RP11-288E14.2, RP11-288G3.3, RP11-288G3.4, RP11-288H12.3, RP11-288K12.1, RP11-289A15.1, RP11-289E15.1, RP11-289I10.2, RP11-289I10.3, RP11-289K10.1, RP11-28B23.1, RP11-28O3.1, RP11-28P17.3, RP11-290D2.5, RP11-290H9.2,
RP11-290I21.2, RP11-290L1.4, RP11-290L1.6, RP11-290L1.7, RP11-290L7.3, RP11-290L7.5, RP11-290O12.1, RP11-290P14.2, RP11-291C6.1, RP11-291H24.1, RP11-291L19.1, RP11-291L22.9, RP11-291O7.1, RP11-292B8.2, RP11-292I17.1, RP11-292K15.1, RP11-292K15.2, RP11-293A21.2, RP11-293B20.2, RP11-293B7.1, RP11-293D9.2, RP11-293F5.8, RP11-293G6__B.8, RP11-293I14.2, RP11-293K19.1,
RP11-294C11.1, RP11-294C11.10, RP11-294C11.11, RP11-294C11.3, S100A2, UCHL1
